Organism: Homo sapiens
Source: Enrichr library PheWeb 2019
Set type: genes mapped to variants associated with a trait
Resource: http://pheweb.sph.umich.edu/

Genes (30):
- ZNF407 (zinc finger protein 407)
- ARRDC4 (arrestin domain containing 4)
- LDLRAD4 (low density lipoprotein receptor class A domain containing 4)
- SORCS1 (sortilin related VPS10 domain containing receptor 1)
- PDZRN3 (PDZ domain containing ring finger 3)
- LINC02871 (long independently transcribed non-coding RNA 2871)
- ZFR (zinc finger RNA binding protein)
- CXADR (CXADR cell adhesion molecule)
- ZKSCAN7 (zinc finger with KRAB and SCAN domains 7)
- GCFC2 (GC-rich sequence DNA-binding factor 2)
- NMUR2 (neuromedin U receptor 2)
- KRT75 (keratin 75)
- CAB39 (calcium binding protein 39)
- MYOM2 (myomesin 2)
- GNA12 (G protein subunit alpha 12)
- CELF2 (CUGBP Elav-like family member 2)
- LRRTM4 (leucine rich repeat transmembrane neuronal 4)
- ATP6AP1L (ATPase H+ transporting accessory protein 1 like (pseudogene))
- ZNF852 (zinc finger protein 852)
- CARD11 (caspase recruitment domain family member 11)
- KRT6B (keratin 6B)
- TOPAZ1 (testis and ovary specific TOPAZ 1)
- TUSC3 (tumor suppressor candidate 3)
- BTF3 (basic transcription factor 3)
- FMR1 (fragile X messenger ribonucleoprotein 1)
- KRT6C (keratin 6C)
- GPR55 (G protein-coupled receptor 55)
- KRT6A (keratin 6A)
- TGM4 (transglutaminase 4)
- CD82 (CD82 molecule)

Set: Cholelithiasis with other cholecystitis
